Organism: Homo sapiens
Source: Rat Genome Database disease ontology annotations
Evidence codes: EXP inferred from experiment

Genes annotated directly (1):
- SERPINH1 (serpin family H member 1): EXP from CTD

Further genes annotated to more specific terms (13):
AGER F3 FAS IL1A IL6 LTA MBL2 MMP8 MMP9 TFPI TGFB1 TNF TREM1

Disease: Fetal Membranes, Premature Rupture
Spontaneous tearing of the membranes surrounding the FETUS any time before the onset of OBSTETRIC LABOR. Preterm PROM is membrane rupture before 37 weeks of GESTATION.
Identifier: DOID:9005304
Synonyms: Membrane Premature Rupture (Pregnancy); Membrane Premature Ruptures (Pregnancy); Premature Rupture of Fetal Membranes; Premature Rupture of Membrane (Pregnancy); PROM (Pregnancy)
Parent terms: is a Obstetric Labor Complications
Child terms with annotated genes: chorioamnionitis (10); preterm premature rupture of the membranes (4)
